# hsa-miR-514b-5p

Organism: Homo sapiens
Source: ENCORI (starBase), predicted sites supported by Argonaute CLIP-seq

Targets (437):
ZNFX1, CBR4, GGCT, PPM1A, BDNF, PEAK1, KAT14, ABL2, ATXN3, SHOC2, CCPG1, KDM5B, ZNF253, EIF2AK2, PRKAA1, GPR137B, MDM4, PODXL, BCL10, GSTCD, JAK2, SMAD4, IGF2BP1, FMNL3, SINHCAF,
BPNT2, XPNPEP3, GTF3C4, PHACTR2, GPN3, EXOC5, SELENOI, RC3H1, NRIP1, MYO1E, ZNF678, SERPINB9, TRPS1, RPL37, ZNF708, ZNF730, NAPB, LATS1, POLR1F, KIF5B, VPS41, MRPL44, BMAL2, ZNF70, MKRN1,
ZNF724, NFAT5, FEM1C, GCOM1, VGLL3, KBTBD11, DCP2, CMAS, KIFBP, FTO, SLC6A6, KLF9, RSF1, ATP6V1A, TSLIG2, B3GALNT2, SNRNP48, RAPH1, HSP90AB1, PRXL2C, ATP8B2, PAWR, ARMC8, CCNT1, CRAMP1,
PPTC7, SH3BP2, UBA6, LIN7C, F3, VPS37A, TTN, CALM1, EXT1, LYRM7, FXR1, UHMK1, FNDC3A, CCDC47, RAI14, IRF4, ST6GALNAC3, SPTBN1, EEA1, GPRC5A, MAP4, PTEN, PSIP1, MAT2B, IARS1,
KLHL15, SLC39A14, SDE2, SOCS5, ARL4A, DNTTIP2, CFL2, SAR1B, PTGS2, RBSN, AL031708.1, RABGAP1L, PLK2, FAM91A1, PURB, AL135905.2, ZNF207, SKIL, ZNF711, MTR, MRTFB, GOLM2, IL6R, UBR4, SURF4,
DPH1, ZNF267, SACM1L, SLC35F6, PLAGL1, VPS13C, RAB21, C9orf40, LGALSL, LMAN1, TMEM144, TAOK1, COX18, PCLAF, CD2AP, DCAF17, VPS26A, SETD1B, C2orf69, SP3, NEK7, TMEM64, CCDC50, EEF1AKMT2, BCL6,
TPM1, RAB18, BICD1, LCOR, IBA57, XIAP, KCNJ2, ENAH, METTL2B, STARD4, EDEM1, ZNF704, TRIM59, CCP110, GPM6B, MIMS1, PPP4R3A, SSR1, SNCA, CCNT2, PRDX6, ARIH1, LTBP1, GCC2, RPL7L1,
ATP11B, MOB1A, TMEM33, GMFB, EXOC8, SEMA3D, KLF5, PGM2L1, UBE2W, RPL15, MYC, PI4K2B, SYT11, CRCP, HS2ST1, XBP1, PDE4D, BRI3BP, GOLGB1, QKI, SLC30A4, MET, RICTOR, YY1, NFYB,
SLC67A2, TMED5, PHF10, PHF1, NHLRC2, GNAQ, ZNF107, SLC31A1, MBOAT2, SYPL1, TMEM14B, NCOA3, ZFX, FNDC3B, TSN, TMEM65, SCD5, RAB40B, TMTC3, ZBTB44, PTGES3, AGO1, UBE2G1, ACP1, COX15,
SLTM, LEPROTL1, HNRNPH2, ITGAV, PTPN4, GUCY1A2, NEK2, RNF14, SRSF10, SIK1, MOSPD2, RAB3GAP2, CPOX, CCDC88A, PDS5A, RAB7A, PHTF2, HP1BP3, RO60, VAPA, RAD21, ZC3H4, RAPGEF6, MOB4, POLR2M,
CASP8, MRPL19, SMC2, GPI, ARHGAP26, TMEM263, HS3ST3B1, CELF2, TGOLN2, CSTF3, MICU3, CCNJ, DUSP4, KCTD12, TOB1, PEX5L, RRM2B, NRAS, YAP1, POU2F1, FAR1, ATP6V0A2, THOC7, PRUNE1, TMED7-TICAM2,
ZNRF3, WDR11, SIKE1, ATL3, CBX5, PNRC1, TOPORS, GXYLT1, ZNF124, MEGF10, HGD, ATP13A3, MARK2, CUX1, ZNF680, ICMT, PHLPP2, STAG2, BAG5, DEPDC1, VHL, PAIP2, ARMCX5, CDC37L1, PPP2R2A,
SERPINB8, ZNF805, NUP155, CYBRD1, MINDY2, FGF2, DBR1, SPTLC2, PPM1B, AAGAB, TAF7, ARID2, RPE, PPAT, FAABTP, RECQL, CKS2, TMED10, NRP2, VMA21, KRABD5, MSANTD4, BCLAF1, SGMS2, NUS1,
SSX2IP, HDDC3, E2F2, ELAVL2, BICD2, SIK2, ATP6V0D1, PRLR, ASPH, TICAM2, GLS, SNAPC5, ACTB, NAV1, IRGQ, REEP5, RALA, RNF146, MPZL1, TMCC1, CREBRF, AMOTL1, TRAM1, CADM2, PKNOX1,
EFCAB14, RNMT, IPO9, ATAD2, ANGPT2, CCDC25, TMEM123, FBXO28, TRIM33, NUMBL, TAF8, SLC26A2, NEXMIF, ZNF587, RBM39, PRDM10, PET117, MDM2, ZNF318, BNIP3L, OVCA2, PLSCR1, SLC30A1, SMARCC1, AC008695.1,
PTP4A1, SEZ6L, CHMP4B, ACTR10, THBS1, KCNAB1, PLXNB2, ZNF264, TCP11L1, DBT, TMEM106B, ZNF24, RC3H2, POLR3A, TTL, CERS6, TNS3, CNOT6L, LIMCH1, DENND3, SPATA2, TMEM161B, TIPE1, SMIM15, VAMP1,
AC068896.1, CREG2, SLC30A6, RCN1, TSNAX, MBNL2, CMPK1, GPRIN3, BTG3, SOCS4, LRBA, LNPEP, FZD4, RAN, DEGS1, ADAM9, STX16, KMT5B, SRPK1, NBEA, RRP15, URB1, AKAP10, NFIB, ZNF652,
SNRNP70, MIEF1, UBE2K, CLNS1A, NAPG, TNKS, CDC73, RLIM, UBA52, ACTR2, RAB3B, ITGB1
